Organism: Homo sapiens
Source: Enrichr library Rummagene transcription factors
Set type: gene sets mined from supplementary tables of open-access papers
Resource: https://rummagene.com/

Genes (15):
FLYWCH1, FLYWCH2, H1-1, H1-2, H2AC4, H2AC8, H3C13, H3C14, H3C15, HSPA1A, HSPA1B, HSPA1L, LSM2, VARS1, WDR81

Set: PMC6440742-elife-43627-supp4.xlsx-NFE2L2 ChIP-NRF2 Signature Genes NFE2L2
Study: PMC6440742
